RNU6-6P (Homo sapiens): relations recorded in curated interaction databases

RNU6-6P interacts with RBM22 (BioGRID) [PMID 22246180].